Organism: Homo sapiens
Source: Enrichr library ChEA 2022
Set type: target genes near binding peaks of a transcription factor in ChIP experiments
Resource: https://maayanlab.cloud/chea3/

Genes (1862):
A1CF AADACL4 AADAT AASDH AATF ABCA12 ABCB11 ABCB4 ABCB5 ABCC12 ABCC3 ABCD4 ABCG1 ABHD4 ABLIM1 ABLIM2 ABR ABRA ABTB2 ACAA2 ACHE ACOT8 ACOX1 ACOX3 ACOXL
ACSM4 ACSS1 ACSS3 ACTA2 ACTN1 ACTR3 ADAM11 ADAM28 ADAM29 ADAM7 ADAMTS16 ADAMTS17 ADAMTS18 ADAMTS8 ADAMTSL1 ADAP2 ADAR ADCY2 ADD1 ADM ADORA1 ADORA2B ADRA2C AFAP1 AFAP1L2
AFF1 AGFG2 AGL AGMAT AGPAT3 AGPS AGR2 AGR3 AGTR1 AGTR2 AHCYL1 AHNAK AIFM1 AKAP11 AKAP13 AKR1C4 AKT2 ALCAM ALDH1B1 ALDH4A1 ALG14 ALG2 ALK ALOX5AP ALPK2
ALS2 AMBN AMIGO2 AMOT AMOTL1 ANGPT1 ANGPT2 ANK2 ANKDD1A ANKFN1 ANKFY1 ANKRD10 ANKRD11 ANKRD44 ANKRD50 ANKRD55 ANKRD6 ANKS1B ANLN ANO4 ANXA5 ANXA7 AOAH AP1M1 AP1S2
AP1S3 APBA2 APC APIP APLP2 APOA4 APOLD1 AQP4 AQP9 ARAP2 ARB2A ARF1 ARGLU1 ARHGAP15 ARHGAP18 ARHGAP22 ARHGAP24 ARHGAP26 ARHGAP28 ARHGAP6 ARHGEF10L ARHGEF11 ARHGEF2 ARHGEF3 ARHGEF4
ARID1B ARID2 ARID5B ARK2C ARL4D ARL6IP4 ARL6IP6 ARMC2 ARMC7 ARNT2 ARSB ARSG ARX ASAP2 ASH2L ASPHD2 ATF3 ATIC ATL2 ATP10B ATP12A ATP2A2 ATP2B4 ATP6V0D2 ATP6V1B2
ATP8A2 ATP8B1 ATPAF1 ATPAF2 ATXN7L1 ATXN7L2 AXIN2 B4GALNT3 B4GALT4 BACE1 BAG3 BAGE BAHCC1 BAHD1 BAK1 BAMBI BARHL1 BARX2 BASP1 BATF3 BBC3 BCAR3 BCAS1 BCAS2 BCAS3
BCAT1 BCKDHB BCL11B BCL2L1 BCL2L10 BCL9L BCR BDH1 BEND3 BEX1 BHLHE40 BICC1 BICD1 BLCAP BLK BLMH BMP2 BMP6 BMP7 BMPER BMPR2 BNC2 BNIP2 BOC BRD7
BRD9 BRIP1 BRS3 BRWD1 BST2 BTAF1 BTBD3 BTG2 C1D C1GALT1 C1QTNF4 C2CD3 C3 C6 C8B CA12 CACHD1 CACNA1B CACNA1C CACNA1D CACNA1E CACNA1G CACNA2D4 CADM1 CADPS
CALM2 CALML5 CAMK1D CAMK2G CAMTA1 CAP2 CAPN14 CAV1 CBLN1 CBX1 CBX3 CBX7 CCBE1 CCDC125 CCDC150 CCDC18 CCDC24 CCDC25 CCDC3 CCDC34 CCDC81 CCDC92 CCDC97 CCKBR CCL2
CCM2 CCND3 CCNG1 CCR4 CCRL2 CCT6B CD2 CD200 CD200R1L CD300E CD36 CD3E CD83 CD8A CD93 CDC14A CDC27 CDC42BPB CDC42EP1 CDC42EP3 CDCA7L CDH22 CDH23 CDH4 CDH8
CDK3 CDK5RAP3 CDKN2AIP CDKN3 CEBPB CENPO CEP135 CEP152 CEP164 CEP192 CEP55 CER1 CETN1 CFLAR CHAF1B CHCHD3 CHD1L CHD2 CHI3L1 CHIA CHL1 CHM CHN2 CHRM3 CHST1
CISD1 CISH CIZ1 CKM CKS2 CLDN1 CLDN18 CLDN2 CLDN22 CLDN23 CLEC16A CLIC4 CLIP2 CLIP4 CLMN CLPB CMIP CMKLR1 CMTM3 CMTM7 CNDP2 CNGA3 CNN1 CNNM1 CNTN3
CNTNAP2 CNTNAP4 CNTROB COBLL1 COG3 COL18A1 COL21A1 COL22A1 COL23A1 COL27A1 COL5A2 COL8A1 COLEC11 COMMD2 COMMD8 COMMD9 COPS2 CORO2B COX7B2 CP CPE CPEB1 CPEB3 CPEB4 CPSF6
CPVL CPZ CRB1 CREB5 CRIM1 CRIPTO CSAD CSF1 CSNK1A1L CSNK1E CSNK1G1 CSNK2A1 CST5 CST6 CTF1 CTLA4 CTNNBL1 CTNND1 CTXN3 CUBN CUEDC1 CUL4A CUX2 CWF19L2 CXCL12
CXCR4 CYFIP1 CYP1B1 CYP24A1 CYP27A1 CYP2A6 CYP2C9 CYTH1 DAAM1 DAB1 DACT2 DAPK1 DARS2 DCBLD2 DCTN5 DCUN1D4 DDC DDHD1 DDIT4 DDR2 DDX28 DDX47 DECR1 DEFB134 DEGS2
DENND5A DEXI DGAT2 DGKH DGKI DHRS3 DHX57 DHX8 DIAPH3 DIDO1 DIP2C DISP1 DLC1 DLG2 DLG5 DLGAP4 DLX1 DLX2 DMAP1 DMBX1 DMTF1 DNAH12 DNAH7 DNAJB12 DNAJB2
DNAJC15 DNAJC25 DNAJC27 DNM2 DNMBP DNTT DOCK2 DOCK3 DOCK8 DOK5 DPH1 DRD2 DSCAML1 DSEL DST DTNB DUSP13B DUSP26 DUSP4 DUSP5 DUSP6 DYNC1H1 DYTN E2F3 EBF2
ECE1 EDN1 EDN2 EEA1 EEPD1 EFHD2 EFNA5 EGFL7 EGFLAM EHD3 EHF EHHADH EIF1B EIF2B2 EIF2S2 EIF4EBP1 ELMO1 ELOVL2 EMILIN2 EML1 EML4 EMP2 EMX2 ENC1 ENO1
ENOSF1 ENOX2 ENTHD1 ENTPD4 EOMES EPB41L4A EPB41L4B EPC2 EPHA2 EPHA4 EPHB2 EPHB3 EPSTI1 ERG ERGIC1 ERI1 ERI3 ERICH1 ERMN ERP29 ERRFI1 ESCO2 ESR1 ESRRG ESX1
ETFB ETNK1 ETS1 ETS2 ETV3L ETV6 ETV7 EVX2 EXOC6 EXTL2 EYA2 F11R FA2H FAF2 FAH FAM107B FAM110B FAM114A2 FAM124A FAM131C FAM135B FAM149A FAM161A FAM163A FAM167A
FAM168A FAM168B FAM171A1 FAM174B FAM180A FAM184A FAM32A FAM43A FAM50B FAM78B FAR2 FAS FBLN2 FBLN5 FBN1 FBN2 FBXL17 FBXL3 FBXO17 FBXO21 FBXO34 FBXW2 FBXW4 FBXW8 FCRL5
FER1L6 FGD4 FGD6 FGF1 FGF12 FGF13 FGF17 FGF5 FGF8 FGFR2 FGFR4 FGGY FH FHL3 FHOD3 FIBIN FIG4 FIGNL1 FILIP1 FILIP1L FKBP5 FLNB FLOT1 FLRT2 FLRT3
FLT1 FLVCR2 FMN2 FMNL3 FMOD FN1 FNBP1L FNBP4 FOSL2 FOXA2 FOXC1 FOXD2 FOXI1 FOXI2 FOXL2 FOXN4 FOXO1 FOXO3 FOXP2 FOXP4 FOXQ1 FPR3 FRAS1 FREM1 FREM2
FRG2C FRMD4A FRRS1 FRS2 FRY FRZB FSCN1 FSTL4 FXYD6 FZD1 FZD2 FZD4 FZD7 FZD8 GAB2 GABPA GABRA2 GABRB3 GAD2 GADD45A GALNT10 GALNT11 GAP43 GAPVD1 GAS2L1
GAS7 GATA3 GATA4 GATA6 GATM GBP4 GBP5 GC GCNT1 GCNT2 GCOM1 GDF3 GEMIN7 GFPT2 GIP GJA1 GJB3 GJB5 GLCCI1 GLIPR2 GLRX5 GLT1D1 GLUL GMCL1 GMEB1
GNA12 GNA13 GNAL GNAO1 GNG2 GNG4 GOLGA7B GOT1 GPC4 GPC6 GPHB5 GPM6B GPR161 GPR37 GPR39 GPR45 GPR78 GPT2 GRAP2 GREB1 GRIA1 GRID2 GRIK3 GRIN2B GRIP1
GRM3 GRM4 GRP GRPR GRSF1 GSC GSDMC GTF2B GTF3C1 GTPBP4 GUCA2A GUCY2D GYG1 GYPE HABP2 HAND1 HCCS HDAC9 HDDC2 HDGF HEATR6 HECW2 HELZ HEMK2 HEXB
HIC1 HLX HMGA2 HMGB3 HMGB4 HMGCR HMGN1 HNF1B HNF4A HNRNPD HNRNPF HNRNPM HOMER2 HOXA2 HOXB1 HOXD13 HOXD3 HRK HS2ST1 HS3ST1 HS3ST2 HS3ST3A1 HS3ST3B1 HS6ST1 HS6ST2
HSD17B14 HSD17B4 HSPA8 HSPB8 HSPH1 HTATSF1 HTR1A HTR6 HYDIN ID1 ID2 ID3 IDO2 IER3 IFIT3 IGBP1 IGF1R IGF2BP1 IGFBPL1 IL12B IL17RA IL17RD IL18R1 IL20RA IL22RA2
IL33R IL36R IL9 ILDR1 INF2 INO80D INPP4A INPP4B INPP5A INPP5F INSIG2 INSR INTU IPMK IQCF3 IQGAP2 IQSEC1 IRF2BP1 IRS2 IRX3 ISL1 ITGA4 ITGA6 ITGA9 ITGAD
ITGB5 ITGB6 ITIH5 ITLN2 ITPKB IVNS1ABP IWS1 JAG1 JAG2 JAKMIP1 JAKMIP3 JAZF1 JUND KANK1 KCNA5 KCNB1 KCNB2 KCNC4 KCNF1 KCNG4 KCNH3 KCNH8 KCNIP2 KCNIP4 KCNJ10
KCNJ15 KCNJ3 KCNK5 KCNK9 KCNMA1 KCNMB1 KCNN2 KCNN3 KCNS3 KCNV2 KCTD1 KCTD4 KCTD6 KHDRBS3 KIAA0232 KIAA1671 KIF26B KIF5B KIFAP3 KIFC3 KIT KL KLF10 KLF2 KLF3
KLF4 KLF6 KLF7 KLHDC7A KLHL1 KLHL25 KLHL38 KLHL6 KMO KRAS KRT13 KRT33A KRT36 KRT73 KRTAP17-1 KRTAP5-9 KSR1 KY L1TD1 LAMA1 LAMA2 LAMA3 LAMC3 LAPTM4B LBH
LBR LCA5L LCP2 LDB2 LDHA LEFTY1 LEFTY2 LEKR1 LEPROTL1 LGALS2 LGALS3BP LGI2 LGR5 LGR6 LHX1 LHX5 LIFR LIMCH1 LIPI LMBR1 LMCD1 LMF1 LMNA LMO1 LMX1A
LMX1B LNX1 LOXL4 LPGAT1 LPIN1 LPIN3 LPL LRAT LRBA LRCH1 LRCH3 LRFN2 LRFN4 LRIG3 LRP12 LRRC1 LRRC2 LRRC30 LRRC37A LRRC43 LRRC4C LRRC51 LRRC8D LRRFIP1 LRRK1
LRRN1 LRRN2 LRTM1 LTBP2 LTBP4 LY6G5C LYPD1 LYPD6B LYZL2 LYZL4 LZTS1 MADD MAF MAGED1 MAGEF1 MAGI1 MAGI3 MAN1C1 MAN2A1 MANBA MANBAL MANEA MAP2K6 MAP3K13 MAP3K14
MAP3K3 MAP3K7 MAP3K8 MAP4 MAP7 MAP9 MAPK13 MAPK4 MAPKAP1 MAPKAPK3 MARK2 MARK3 MAT2B MATN1 MATN2 MBD5 MBIP MBP MC2R MCAM MCC MCTP2 MDC1 MDGA1 MDH1
MDN1 ME3 MEGF10 MEGF9 MEIS1 MFAP3 MFHAS1 MGAT4C MGST2 MICAL2 MICAL3 MICALL1 MINPP1 MIXL1 MLC1 MLLT10 MLYCD MMP20 MN1 MNX1 MOGAT1 MON1B MORF4L2 MPPED1 MRC2
MRGPRX1 MRI1 MRPL1 MRPL15 MRPS15 MRPS18A MRPS23 MRPS25 MRPS6 MSH6 MSMB MSR1 MST1 MSX2 MTHFD1L MTIF2 MTMR12 MTMR2 MTUS1 MUC13 MUC20 MUC3A MX2 MXD4 MXI1
MXRA5 MYB MYC MYH9 MYO10 MYO16 MYO18B MYO19 MYO1B MYO3B MYO5B MYO7B MYOCD MYOF MYOM1 MYOT MYT1 NADSYN1 NAV2 NBAS NBEAL2 NBL1 NCAM1 NCBP2 NCK2
NCOA1 NCR1 NDFIP1 NDRG1 NDRG4 NDST2 NDUFB4 NEBL NEDD4L NEDD9 NEK2 NENF NEUROD4 NFASC NFATC1 NFATC2 NFE2L2 NFIX NFKBIA NHERF1 NHLH2 NHLRC3 NHS NKAIN1 NKX2-1
NLRP12 NMNAT2 NMT2 NMUR2 NNAT NOC2L NODAL NOG NOS1 NOS2 NOTCH1 NPBWR1 NPFFR2 NPM3 NPTX1 NPVF NQO2 NR3C1 NRCAM NRG1 NRG3 NRG4 NRIP1 NRL NRP1
NRP2 NRXN2 NRXN3 NSUN2 NT5DC4 NTF3 NTM NTN1 NTN4 NTRK1 NTRK2 NUAK1 NUDT19 NUF2 NUMB NUP160 NUS1 NXN NXPH4 OAZ2 OCA2 OCLN ODC1 ODF1 ODF4
OLFM1 OLFML1 OPCML OPN5 OR4B1 OR51M1 OR5AK2 OR6B3 OR6S1 OR6V1 OR8A1 ORAI1 OSBP2 OSBPL1A OTOL1 OTOS OTX2 OVOL2 OXER1 P4HTM PABPC1 PACS1 PACSIN2 PAFAH2 PAG1
PAK1 PALB2 PALLD PAPOLB PAPOLG PAPPA PAPSS2 PAQR5 PAQR9 PARD3 PARP1 PARVA PARVB PATZ1 PAX2 PAX4 PAX6 PAX7 PAX9 PBK PBOV1 PBX2 PBX3 PCBD1 PCCA
PCDH1 PCDH19 PCDHAC2 PCDHB1 PCID2 PCK2 PCSK2 PCSK5 PCTP PDC PDE10A PDE11A PDE1C PDE2A PDE4D PDE4DIP PDE9A PDHA1 PDHX PDIA5 PDIA6 PDIK1L PDLIM1 PDLIM5 PDYN
PDZD8 PDZRN3 PDZRN4 PEF1 PER2 PFDN4 PGAP1 PGPEP1 PHACTR2 PHC2 PHF21B PHLDB2 PIGM PIK3C3 PIK3CG PIK3R6 PIM1 PIM2 PIP4K2B PIP5K1B PIPOX PIRT PITPNA PITPNC1 PITPNM2
PITX1 PITX2 PKD1L3 PKHD1L1 PKIB PKNOX2 PKP1 PKP4 PLAGL1 PLAUR PLB1 PLCH1 PLCZ1 PLEKHA6 PLEKHA7 PLEKHG6 PLEKHM3 PLK3 PLLP PLN PLRG1 PLSCR2 PLXNA1 PLXNA2 PLXNA4
PLXNC1 PMAIP1 PMEPA1 PMF1 PMFBP1 PMS1 PNLIPRP2 PNPLA1 PODXL POLG2 POLL POLR1A POSTN POU2F1 POU2F3 POU5F1 PPFIA4 PPIF PPM1A PPM1D PPM1H PPP1R14A PPP1R15B PPP1R16B PPP1R3B
PPP1R3C PPP2R1B PPRC1 PRAME PRDM1 PRDM14 PRDM16 PRDX5 PRELID2 PREX1 PRICKLE2 PRKAG2 PRKCI PRKCQ PRLR PRMT8 PRND PRPF40B PRPH PRPH2 PRPS1 PRR16 PRTFDC1 PSEN2 PSMA6
PSMB5 PSMD6 PSMF1 PSRC1 PTBP2 PTCH1 PTCHD1 PTPN1 PTPRD PTPRJ PTPRM PTPRO PTPRT PTPRU PTX3 PWWP2A PXK PXN PXT1 PYCR2 PYDC2 QRFPR QTMAN RAB11FIP4 RAB17
RAB20 RAB25 RAB33A RAB37 RAB3B RAB40A RAB40AL RAD18 RAD51AP2 RAI1 RALBP1 RALGPS1 RALYL RANGRF RAP1GAP RAPGEF1 RARA RASAL2 RASGEF1B RASGRF1 RASGRP1 RASL11B RASSF10 RASSF2 RASSF3
RAX RBBP6 RBM12B RBM24 RBM33 RBM45 RBP5 RCAN2 RDH10 RDH13 REPS2 RFC5 RFPL2 RFPL4B RGMB RGS2 RGS3 RGS6 RHOBTB3 RHOU RHPN2 RNASE11 RNASE12 RNASE9 RNF113B
RNF130 RNF19A RNF208 RNF213 RNFT2 ROBO1 ROR1 ROR2 ROS1 RP1 RPGRIP1L RPL7 RPRM RPS6KA2 RPS6KA3 RPS6KC1 RRBP1 RREB1 RSPH1 RSPO4 RTN4RL1 RUNX1T1 RUNX3 RUSC2 RXRG
RYR3 S100A10 S100A2 S100PBP S1PR1 S1PR3 SACK1F SACM1L SAE1 SAMD11 SAMSN1 SASH1 SATB2 SBF1 SBF2 SCAMP1 SCARA3 SCARA5 SCD5 SCEL SCGB1A1 SCHIP1 SCUBE1 SCUBE3 SDC3
SDCBP SDCCAG8 SDK1 SDSL SEC22A SEC61B SEL1L SEMA3A SEMA3E SEMA5A SEMA5B SEMA6A SEMA6D SEMA7A SENP5 SEPSECS SERHL2 SERINC3 SERINC5 SERP1 SERP2 SERPIND1 SERTAD2 SESN3 SETBP1
SETD2 SETD7 SEZ6 SFMBT2 SFRP1 SFRP2 SFRP5 SFXN1 SGMS1 SH2D2A SH2D4A SH3BP5 SH3PXD2A SH3RF1 SH3TC1 SH3TC2 SHANK2 SHB SHE SHQ1 SHROOM3 SIAH2 SIPA1L1 SIPA1L2 SIRAL2
SKAP1 SKIL SLAMF1 SLAMF8 SLC10A2 SLC12A8 SLC13A3 SLC14A2 SLC16A5 SLC16A6 SLC1A1 SLC20A1 SLC20A2 SLC22A16 SLC22A23 SLC22A3 SLC23A2 SLC24A5 SLC25A13 SLC25A19 SLC25A21 SLC25A28 SLC26A7 SLC26A9 SLC28A2
SLC28A3 SLC2A14 SLC2A3 SLC2A8 SLC2A9 SLC30A7 SLC34A2 SLC35A3 SLC35A4 SLC35F3 SLC35F5 SLC36A2 SLC37A1 SLC37A3 SLC37A4 SLC38A2 SLC38A8 SLC39A8 SLC3A1 SLC3A2 SLC44A1 SLC44A5 SLC46A3 SLC47A1 SLC4A1AP
SLC5A12 SLC5A3 SLC6A1 SLC6A2 SLC6A20 SLC6A4 SLC7A11 SLC7A5 SLC8A1 SLCO2A1 SMAD2 SMAD3 SMAD6 SMAD7 SMAP1 SMARCAD1 SMARCD1 SMARCD3 SMC3 SMNDC1 SMOX SMYD2 SNAPC5 SNRPF SNRPN
SNX11 SNX13 SNX16 SNX18 SNX30 SNX7 SNX9 SOCS7 SORBS3 SORCS2 SORCS3 SOX14 SOX17 SOX21 SOX5 SP3 SPACA3 SPAG17 SPATA9 SPINT2 SPOCK3 SPRY1 SPRY2 SPRY4 SPSB1
SPSB4 SPTAN1 SRC SRGAP3 SRL SRP9 SSBP3 ST3GAL1 ST3GAL2 ST3GAL4 ST3GAL5 ST6GAL1 ST6GAL2 ST6GALNAC2 ST6GALNAC3 ST8SIA1 ST8SIA2 ST8SIA3 ST8SIA4 ST8SIA5 STAG1 STAM STAM2 STARD13 STARD4
STAT4 STEAP3 STK35 STK38L STK40 STOX2 STT3B STX17 STX8 SULF2 SUOX SUPT7L SV2B SYF2 SYN3 SYNE1 SYNJ1 SYNM SYNPO SYNPO2L SYTL3 TAF1 TAF8 TAGLN2 TAL2
TANC1 TAS2R1 TBC1D14 TBC1D2 TBC1D22B TBC1D4 TBCA TBCEL TBX3 TBXAS1 TCEA1 TCEA2 TCF4 TCF7L1 TCF7L2 TCP11L1 TDRD10 TDRD12 TDRD3 TDRD7 TEAD1 TEDDM1 TESC TFB1M TFDP3
TFG TGFB3 TGFBR1 TGFBR2 THAP2 THEM4 THOC1 THOP1 THSD7B TIAM2 TIPARP TIPRL TLE2 TLE3 TLN2 TLR4 TLR5 TM6SF1 TMC1 TMC3 TMC5 TMCC3 TMCO1 TMCO4 TMED3
TMEFF2 TMEM108 TMEM116 TMEM132B TMEM132D TMEM135 TMEM160 TMEM163 TMEM168 TMEM179 TMEM185A TMEM25 TMEM31 TMEM37 TMEM38B TMEM39A TMEM40 TMEM50A TMEM51 TMEM65 TMEM67 TMEM86A TMEM87B TMEM92 TMPRSS11B
TMPRSS4 TMPRSS5 TMPRSS6 TMTC1 TNFAIP8 TNFRSF19 TNFRSF21 TNFRSF8 TNFRSF9 TNFSF14 TNFSF8 TNIK TNK2 TNNT2 TNR TNRC6B TNS4 TOB1 TOM1L2 TOMM20 TOMM34 TOMM7 TOP2B TOX2 TP53INP1
TP53TG5 TP63 TPM1 TRAF3IP2 TRAK1 TRAPPC6B TRAPPC9 TRIB1 TRIM2 TRIM29 TRIM32 TRIM38 TRIM67 TRIOBP TRIP10 TRIP13 TRPA1 TRPM7 TRPV3 TSEN2 TSHZ1 TSHZ3 TSKU TSN TSPAN13
TSPAN18 TSPAN2 TSPAN5 TSPAN8 TSPAN9 TTC28 TTC39B TTC39C TTC7B TTF1 TTLL5 TTYH3 TUBE1 TUSC1 TUSC3 TWSG1 TXN2 UACA UBA1 UBAC2 UBAP2 UBE2D4 UCHL1 UCK2 UCN3
UCP1 UHMK1 ULK2 ULK4 UNC50 UNC5C UNC5CL UNC5D UPB1 UPF3A UPK1B UQCRHL UROD USP2 USP24 USP3 USP53 USP54 USPL1 UTS2 VANGL1 VASH1 VAX1 VCAM1 VDAC1
VDAC2 VIPR2 VPS53 VPS72 VSIG8 VSTM2L VWA3B WDR1 WDR27 WDR31 WDR44 WDR54 WDR6 WDR75 WFDC1 WNK1 WNK3 WNT2B WNT3 WNT4 WNT5B WSB2 WSCD1 WSCD2 WT1
WWC2 XDH XKR5 XKR6 XPO6 XPO7 XYLT2 YPEL2 YPEL5 ZAP70 ZBED2 ZBTB1 ZBTB11 ZBTB16 ZBTB25 ZBTB40 ZC3H13 ZC3H18 ZC3H3 ZDHHC7 ZFC3H1 ZFP36 ZFP36L2 ZFPM1 ZFPM2
ZHX2 ZIC1 ZIC2 ZMAT4 ZMIZ1 ZMYND8 ZNF114 ZNF148 ZNF18 ZNF35 ZNF385D ZNF438 ZNF462 ZNF496 ZNF516 ZNF532 ZNF558 ZNF587 ZNF608 ZNF630 ZNF648 ZNF670 ZNF683 ZNF695 ZNF740
ZNF76 ZNF774 ZNF792 ZNF830 ZNF831 ZNHIT3 ZNRF3 ZNRF4 ZSCAN22 ZSWIM3 ZSWIM4 ZSWIM5

Gene set: SMAD4 21741376 ChIP-Seq HESCs Human
Study: PMID:21741376
